# histone H3 reader activity

Organism: Canis lupus familiaris
Source: Gene Ontology annotations
Aspect: molecular function
Evidence codes: IEA electronic annotation

A histone reader that specifically binds either to an unmodified histone H3 or a form modified by a post-translational modification on a specific residue. The most common PTMs on histones are methylation, acetylation and phosphorylation.

Genes annotated directly (2):
- UHRF1 (ubiquitin like with PHD and ring finger domains 1): enables, IEA
- ZMYND8 (zinc finger MYND-type containing 8): enables, IEA

Further genes annotated to more specific terms (41):
A0A8I3NWU9, A0A8I3PI22, BRD2, CBX1, CBX2, CBX4, CBX5, CBX8, CDYL, CHD1, CHD5, CHD8, DNMT1, DPPA3, HDGFL2, HLTF, ING1, ING2, ING3, ING5, KMT2E, LOC119868446, MORC3, MORC4, MPHOSPH8,
MSH6, MTF2, PHF1, PHF19, PHF2, PWWP2A, PYGO1, RAG2, SPIN1, TAF3, TAF7, TNRC18, TRIM24, ZCWPW1, ZCWPW2, ZMYND11

Identifier: GO:0140006
Parent terms: is a histone reader activity
Child terms with annotated genes: histone H3K27me3 reader activity (6); histone H3K9me2/3 reader activity (11); histone H3K4me3 reader activity (19); histone H3K36me3 reader activity (7); histone H3K14ac reader activity (2); histone H3K4me1 reader activity (1); histone H3K23ac reader activity (1); histone H3K18ub reader activity (1); histone H3K23ub reader activity (1); histone H3K14ub reader activity (1)
